# AntR iModulon

Organism: Pseudomonas aeruginosa PAO1
Source: iModulonDB, dataset precise411
Method: independent component analysis of an RNA expression compendium
Expression variance explained: 0.39%

Member genes:
- catA (PA2507): catechol 1,2-dioxygenase [Secondary metabolites biosynthesis, transport, and catabolism]
- catC (PA2508): muconolactone delta-isomerase [Secondary metabolites biosynthesis, transport, and catabolism]
- catB (PA2509): muconate cycloisomerase I [Cell wall/membrane/envelope biogenesis]
- antR (PA2511): transcriptional regulator [Transcription]
- antA (PA2512): anthranilate dioxygenase large subunit [Inorganic ion transport and metabolism]
- antB (PA2513): anthranilate dioxygenase small subunit [Secondary metabolites biosynthesis, transport, and catabolism]
- antC (PA2514): anthranilate dioxygenase reductase [Energy production and conversion]
- PA2682: hypothetical protein [Secondary metabolites biosynthesis, transport, and catabolism]

Regulator: AntR
Function: Degradation of anthranilate to tricarboxylic acid cycle intermediates
Category: Miscellaneous Metabolism
Overlap with the known regulon: precision 75%, recall 100%
